Organism: Homo sapiens
Source: ChEA3 tissue library, heart
Content: genes co-expressed with the factor in samples of this tissue

Co-expressed genes (300):
PCGF5, SOS2, LYRM7, ZMYND11, GSAP, BIVM, KAT2B, TRAK2, CYP4V2, DPP8, PCYT1A, ZNF41, CCSER2, TAOK3, SLC30A9, PDE1C, MFN1, MRPS10, VAMP4, TCAIM, NIBAN1, FAM120A, KCTD9, PPP3CB, FBXO3,
HSDL2, SPIRE1, FBXL3, SETD3, KLHL7, KCND3, SMARCA2, GTPBP10, PARP9, MSRB3, LRRC2, ENPP4, LMBRD2, MAPDA, NEK7, NDUFS1, WWP1, ATG14, LMOD3, MDFIC, NXPE3, RABEP1, KIFBP, TAPT1, LIMCH1,
C6orf89, OPA1, B3GLCT, ZMYM6, GPNMB, TRMT1L, IGIP, SLC25A46, PKIA, ASAH1, MFSD6, LMBRD1, SUCLG2, OSBPL1A, CCDC91, GFM1, RMDN1, CALCOCO2, TRUB1, MTM1, LYRM2, SLAIN2, USP16, NR3C2, PTPRM,
HBS1L, CHMP3, UBR3, BBS2, KLHDC1, KIF5B, SBDS, USO1, PDP1, KPNA4, NUBPL, RNF13, VPS36, ABCA5, GPR155, SETD7, DDHD2, MMGT1, RCAN2, ACADSB, PLCL1, CAV2, CUL4A, PTGR2, CAVIN4,
CLIP4, FBXO32, PRKN, CHIC1, TMEM67, KATNAL1, RASSF9, HERC6, UCHL5, GOLGA1, CLCN4, GCLC, FBXL17, ANKRD29, CTSO, SLC2A12, HERC3, VWA8, FBXO40, ZFP91, FASTKD2, WDR47, PRKAR1A, DCTN4, SESN1,
SLC22A15, REEP5, SGCB, PEX3, MTIF2, RAB30, USP13, ACADM, SP100, PTER, NR1D2, BECN1, FGF1, EIF4E3, PTCD2, PCBD2, AKAP19, UBR2, CD58, CLK4, PRKAA2, MMUT, KIAA0232, ZNF181, ARL8B,
DNAJC24, RAB3GAP1, NIPSNAP2, SGCD, MBP, ANGPTL1, THRB, MINDY2, RCOR3, VPS45, MAP4K3, BLZF1, RBL2, TENT2, UFSP2, OPTN, SAMD8, DDX59, AIG1, UMAD1, CFL2, MAOB, DLD, OXCT1, DDX60,
ZHX1, CYLD, RBM18, MCCC2, ZYG11B, MOCS2, KTN1, GOLGA4, GZF1, DCAF6, APOOL, ARHGEF37, EPM2A, AK3, ZNF224, ASB8, RNF115, ECPAS, ATAD1, MTMR10, NNT, KCTD18, GIT2, JAK1, CSGALNACT1,
PNPO, TARS3, EBF2, MPP7, PPM1K, EFR3A, SLC25A12, FASTKD1, IBTK, ACAD11, MBD2, APPL1, STX7, PURA, ECM2, B3GALT2, TRDN, ZNF106, CD36, RGS6, MYOZ2, EXOG, WDR31, LRRC39, LONRF2,
TDRD7, AR, STXBP3, BTBD1, OXR1, GID4, RNF141, RHOQ, PTGR3, ERGIC2, LMO7, GNPDA2, KLHL27, FAM114A2, CHURC1, ABCD3, SLC25A30, NPY6RP, CAST, PLA2G4C, WDR37, PPP2R3A, IL15, RABL3, RAB9B,
SERINC1, TUBE1, PALMD, RNF11, LRRC49, TECRL, MCCC1, HCFC2, STAM2, TMEM38B, RETREG1, CPQ, NKIRAS1, PPP1R1C, ALKBH8, ZNF189, USP25, TANK, PPFIBP1, DNAAF9, TMX4, PGR, TRIM69, GOLGA8N, LYPLAL1,
GAB3, ENAM, SAR1B, PIGK, DECR1, NAPG, ZEB1, PRRX1, ATP6V1D, ASB11, CSDE1, NCEH1, SH3D19, IFI44, CREBL2, EBF3, SLC16A7, THSD4, BMAL1, TMEM47, SCML1, ISCA1, CIPC, PATJ, TBC1D4

Transcription factor: ZNF25 (zinc finger protein 25)
